Relations of Homo sapiens ZFP3 in curated interaction databases, through Pathway Commons

ZFP3 interacts with DDA1 (BioGRID) [PMID 37689310]; KDR (IntAct/BioGRID) [PMID 35384245]; YJU2B (IntAct/BioGRID) [PMID 32296183].